Organism: Homo sapiens
Source: Enrichr library Rummagene transcription factors
Set type: gene sets mined from supplementary tables of open-access papers
Resource: https://rummagene.com/

Genes (13):
KMT2D TTN RYR2 CSMD3 MUC16 ZNF804B FAT3 NBEA MUC4 PKHD1L1 PCLO SYNE1 DNAH5

Gene list: PMC10248560-tcr-12-05-1165.pdf-8-TP53 1 TP53
Study: PMC10248560
